# GDP-mannose biosynthetic process

Organism: Caenorhabditis elegans
Source: Gene Ontology annotations
Aspect: biological process
Evidence codes: IBA biological aspect of ancestor; IEA electronic annotation

The chemical reactions and pathways resulting in the formation of GDP-mannose, a substance composed of mannose in glycosidic linkage with guanosine diphosphate.

Genes annotated directly (4):
- tag-335 (Mannose-1-phosphate guanylyltransferase catalytic subunit beta): involved in, IEA; IBA
- ZK632.4 (putative mannose-6-phosphate isomerase): involved in, IEA; IBA
- C05C8.7 (mannose-6-phosphate isomerase): involved in, IEA; IBA
- F52B11.2 (putative phosphomannomutase): involved in, IEA

Identifier: GO:0009298
Synonyms: GDP-mannose anabolism; GDP-mannose biosynthesis; GDP-mannose formation; GDP-mannose synthesis
Parent terms: is a nucleotide-sugar biosynthetic process; is a GDP-mannose metabolic process
